GO term: regulation of cardiac cell fate specification
Species: Bos taurus
Database: Gene Ontology annotations
Description: Any process that modulates the frequency, rate or extent of cardiac cell fate specification.
Identifier: GO:2000043
Parent terms: is a regulation of cell fate specification; is a regulation of cardiocyte differentiation
Regulates: regulates cardiac cell fate specification
Aspect: biological process
Evidence codes: IEA electronic annotation

Genes annotated directly (1):
- SOX17 (SRY-box transcription factor 17): involved in, IEA
